Organism: Homo sapiens
Source: miEAA, GO Annotations indirect mature

microRNAs (33):
- hsa-miR-92a-3p
- hsa-miR-145-5p
- hsa-miR-128-3p
- hsa-miR-135a-5p
- hsa-miR-29a-3p
- hsa-miR-663a
- hsa-miR-124-3p
- hsa-miR-34a-5p
- hsa-miR-6088
- hsa-miR-367-3p
- hsa-miR-214-3p
- hsa-miR-152-3p
- hsa-miR-29c-3p
- hsa-miR-137-3p
- hsa-miR-135b-5p
- hsa-miR-330-3p
- hsa-miR-32-5p
- hsa-miR-30b-5p
- hsa-miR-7-5p
- hsa-miR-206
- hsa-miR-15a-5p
- hsa-miR-130a-3p
- hsa-miR-4770
- hsa-miR-375-3p
- hsa-miR-143-3p
- hsa-miR-624-3p
- hsa-miR-25-3p
- hsa-miR-107
- hsa-miR-4708-5p
- hsa-miR-335-5p
- hsa-miR-103a-3p
- hsa-miR-10b-5p
- hsa-miR-502-5p

microRNA set: negative regulation of chemokine (C-X-C motif) ligand 2 production (GO:2000342)
